# Congenital infectious disease

Organism: Homo sapiens
Source: Enrichr library DisGeNET
Set type: genes associated with a disease
Resource: https://www.disgenet.org

Genes (24):
- CXCL8 (C-X-C motif chemokine ligand 8)
- RBMS3 (RNA binding motif single stranded interacting protein 3)
- TLR4 (toll like receptor 4)
- COL2A1 (collagen type II alpha 1 chain)
- RNASET2 (ribonuclease T2)
- KLRC2 (killer cell lectin like receptor C2)
- MMP2 (matrix metallopeptidase 2)
- CBLIF (cobalamin binding intrinsic factor)
- CD44 (CD44 molecule (IN blood group))
- IL6 (interleukin 6)
- IL1B (interleukin 1 beta)
- SRRM2 (serine/arginine repetitive matrix 2)
- PTBP1 (polypyrimidine tract binding protein 1)
- ADAM12 (ADAM metallopeptidase domain 12)
- CD99 (CD99 molecule (Xg blood group))
- RNASEH2B (ribonuclease H2 subunit B)
- UBE2B (ubiquitin conjugating enzyme E2 B)
- LILRB1 (leukocyte immunoglobulin like receptor B1)
- MMP9 (matrix metallopeptidase 9)
- ALPP (alkaline phosphatase, placental)
- TLR9 (toll like receptor 9)
- TREX1 (three prime repair exonuclease 1)
- ABCA4 (ATP binding cassette subfamily A member 4)
- PNO1 (partner of NOB1 homolog)
